Organism: Homo sapiens
Source: PANTHER Pathway, Enrichment Map gene sets

Genes (2):
LIPC, LIPE

Pathway: Triacylglycerol metabolism
Identifier: P02782
